Organism: Caenorhabditis elegans
Source: Gene Ontology annotations
Aspect: biological process
Evidence codes: IGI genetic interaction; IMP mutant phenotype

Genes annotated directly (2):
- vit-6 (Vitellogenin-6): involved in, IGI with zmp-2 PMID:24957743
- zmp-2 (Matrix metalloproteinase-B): involved in, IGI with vit-6 PMID:24957743; IMP PMID:24957743

GO term: negative regulation of reactive oxygen species biosynthetic process
Any process that stops, prevents or reduces the frequency, rate or extent of reactive oxygen species biosynthetic process.
Identifier: GO:1903427
Synonyms: down regulation of reactive oxygen species anabolism; down regulation of reactive oxygen species biosynthesis; down regulation of reactive oxygen species biosynthetic process; down regulation of reactive oxygen species formation; down regulation of reactive oxygen species synthesis; down-regulation of reactive oxygen species anabolism
Parent terms: is a negative regulation of biosynthetic process; is a regulation of reactive oxygen species biosynthetic process; is a negative regulation of reactive oxygen species metabolic process
Regulates: negatively regulates reactive oxygen species biosynthetic process
